Gene set: Increased Kidney Weight (MP:0003917)
Species: Mus musculus
Database: Enrichr library KOMP2 Mouse Phenotypes 2022
Set type: genes associated with a phenotype
Resource: https://www.mousephenotype.org/

Genes (43):
Col4a3, Dock11, Abcc2, Siglec1, Tmem115, Fbxo41, Gcgr, Etv6, Wdhd1, Fkbp5, Marveld3, Elmod1, Krtap17-1, Rnft1, Apbb1ip, Lipe, Rab32, Fads1, Caskin2, Asb7, Gpld1, Grm6, Myo1g, Hipk2, Mbd6,
Hmx2, Mapkbp1, Spink13, Clstn3, Mid1ip1, Sik1, Pstpip1, Fdx2, Lamb3, Slc3a1, Ap4e1, Coa6, Psmb11, Rbmx, Gja8, F10, Zzef1, Agl
